Disease: late-onset retinal degeneration
Species: Homo sapiens
Database: Rat Genome Database disease ontology annotations
Description: A retinal degeneration characterized by autosomal dominant inheritance of night blindness and drusen deposits, progressing to severe central and peripheral degeneration, with choroidal neovascularization and chorioretinal atrophy with onset in the fifth to sixth decade of life that has material basis in heterozygous mutation in the C1QTNF5 gene on chromosome 11q23.
Identifier: DOID:0060869
Synonyms: C1QTNF5-RELATED CONDITION; late-onset retinal degeneration, autosomal dominant; LORD
Parent terms: is a retinal degeneration
Evidence codes: EXP inferred from experiment; IAGP association of genotype and phenotype; ISO sequence orthology; ISS sequence or structural similarity

Genes annotated directly (4):
- CRB1 (crumbs cell polarity complex component 1): ISO PMID:17234588
- C1QTNF5 (C1q and TNF related 5): EXP from CTD; IAGP from OMIM; IAGP from ClinVar PMID:28492532; 1 more
- MFRP (membrane frizzled-related protein): IAGP from ClinVar PMID:28492532
- PLA2G5 (phospholipase A2 group V): IAGP from ClinVar
